Organism: Homo sapiens
Source: Harmonizome dataset HPO Gene-Disease Associations
Set type: phenotype
Association: gene-phenotype associations by mapping disease genes to disease phenotypes
Measurement: association by data aggregation

Genes (19):
- KCNJ10 (potassium inwardly rectifying channel subfamily J member 10)
- ITPR1 (inositol 1,4,5-trisphosphate receptor type 1)
- ELOVL4 (ELOVL fatty acid elongase 4)
- VLDLR (very low density lipoprotein receptor)
- ATXN1 (ataxin 1)
- PPP2R2B (protein phosphatase 2 regulatory subunit Bbeta)
- WDR81 (WD repeat domain 81)
- ABCB7 (ATP binding cassette subfamily B member 7)
- ATXN10 (ataxin 10)
- SPTBN2 (spectrin beta, non-erythrocytic 2)
- FMR1 (fragile X messenger ribonucleoprotein 1)
- ATXN2 (ataxin 2)
- SLC20A2 (solute carrier family 20 member 2)
- GRM1 (glutamate metabotropic receptor 1)
- AFG3L2 (AFG3 like matrix AAA peptidase subunit 2)
- TTC19 (tetratricopeptide repeat domain 19)
- MRE11 (MRE11 double strand break repair nuclease)
- PDE8B (phosphodiesterase 8B)
- PLA2G6 (phospholipase A2 group VI)

Gene list: dysdiadochokinesis
A type of ataxia characterized by the impairment of the ability to perform rapidly alternating movements, such as rhythmically tapping the fingers on the knee. (Human Phenotype Ontology, HP_0002075)
Link: http://compbio.charite.de/hpoweb/showterm?id=HP:0002075
